# TIGD1 (tigger transposable element derived 1)

Organism: Homo sapiens
Source: ChEA3 tissue library, brain
Content: genes co-expressed with the factor in samples of this tissue

Co-expressed genes (300):
XAF1 KYNU CFAP69 ADAM32 FRK FAM241A RPAP2 NOPCHAP1 FBXO15 ZNF471 MIPOL1 ERVW-1 TRAPPC3L SZT2 KLRD1 HTN1 FCRL5 ZC3H11D INTU FSIP2 ASTN2 GADL1 CCDC125 TPH2 CLN5
ACOT11 RP11-749H20.3 AL023806.1 RP11-536C10.3 MYLK3 TMEM212 SFT2D2 AKR1B15 KCNE4 FAM228B SPTLC3 WDPCP PARP15 CFLAR ARHGAP15 ATP10B ZSCAN30 B4GALNT2 AP002962.1 NXNL2 SPATA6L SHISA9 DELEC1 C4BPB EPPIN
BLOC1S6 ODF2L POTEC ATP9B AC008072.1 REL CYB5R4 TCAF2 ATXN3 CYSLTR1 ABCA9 SULT1B1 CCDC144A REXO1L1P CCDC122 RP11-484L7.2 RP11-455G16.1 ANKRD36C TMEM182 MORC4 CSPG4P12 TFPI ANKRD36 IGFL4 OPHN1
APOL4 SOD2 ANKRD36BP2 ACSM2A CAPS2 RDH16 ABCA6 ABCC9 NEDD4 MAGI2 TEX35 CCDC144BP TOGARAM2 TTN ASB3 TMEM45A RP11-153M7.3 SLFN12L LDHAL6CP ALPK1 KIAA1328 CCDC169 TBC1D8B PUS7L CTD-2554C21.2
RP11-124L9.2 ZNF37A ABO MAB21L3 GALR1 HTRA4 WTIP FMO5 ZNF638 PCDHA4 CHD9 HTN3 LINC02898 CSMD1 KPNA5 SLC22A25 TECRL HLA-DQA1 DNAJC10 CCDC30 RGPD5 ORC4 SLC22A24 DYNAP KCNV1
RP1-130L23.1 POU2AF1 ADAMTSL3 EFCAB6 USP17L2 MYORG TPTEP1 RP11-453N18.1 OLA1P3 HELB UGGT2 IMPDH1P11 SLC14A2 DNM1P51 SMG1 SHPRH GBP4 ZNF37BP BMS1P1 ANKRD20A19P ZNF519 TMC2 ZNF670-ZNF695 ACSM2B USP17L11
CPLANE1 HYDIN2 RP11-10G15.4 AC024560.3 TBC1D8 BAZ2B TAC4 LHFPL5 ANKRD30BL RP11-307A17.2 ANKRD36B CYP3A5 MTRFR SHC4 PLEKHA5 FAM153B RP11-568K15.1 RP11-216M21.1 KLF8 BDP1 EYS SCART1 USP17L24 USP17L25 USP17L26
RASEF KMT2C ARID1B HSD17B2 NAV3 LST1 NPIPB5 DMD LCLAT1 SRD5A1 ANKLE1 UNC80 VPS13B MCTP2 SMG1P1 MCF2L2 REV3L SMG1P3 AL596220.1 RP1-76C18.1 MBD5 ZNF562 CFAP54 RP5-926E3.1 CCDC90B
CTCFL POU5F2 PPIP5K2 FNTA DGKA OPRM1 CATSPER2 PTPN3 PLA2G7 VNN3P GLB1L3 CYB5R5 MPV17L AP000769.1 MYOM3 HLA-V SULT1C5P CYP46A1 APOL6 TBC1D32 ADGRF1 EFHC1 SNX18P4 SREK1 TEX9
PPP1R12A CCDC88A CCDC144CP SLC22A8 POLR2J3 EFCAB3 TCF4 ZNF292 RP5-1063M23.3 SNX18P3 NPAP1 RGPD8 ZNF736 RP13-36G14.3 SKINT1L RP11-118G23.4 JMJD1C ASPA ANKRD20A5P TPRXL WHAMMP3 UBE3A C8orf34 SUMF1 SNTG1
UGT1A1 ADH4 TTC34 CPN2 INO80C CTD-2146O16.1 NTRK3 DDHD1 RP11-12A20.7 TRPS1 ASB4 CCDC57 PCNT N4BP2L2 DPY19L2P1 PATE4 ADGRB3 GOLGA8A KIR3DX1 PHC3 GSTO2 CCDC180 AGO3 KIAA2012 CA5B
KALRN SERPINA10 RPS4XP5 SLC30A2 RP11-9J18.1 NPIPA7 LRRK1 CSMD3 WHAMMP2 TPCN2 RP11-452D2.2 PTPN4 CCDC66 CCSER1 AGBL4 FAM47E ZNF480 KANSL1L KCNK6 IQCF3 SBF1P1 RP11-526A4.1 MX2 PGBD2 DIP2C-AS1
